Organism: Sus scrofa
Source: Gene Ontology annotations
Aspect: biological process
Evidence codes: IEA electronic annotation

Genes annotated directly (3):
- PDGFB (platelet derived growth factor subunit B): involved in, IEA
- EGF (epidermal growth factor): involved in, IEA
- NFKB1 (nuclear factor kappa B subunit 1): involved in, IEA

GO term: positive regulation of hyaluronan biosynthetic process
Any process that activates or increases the frequency, rate or extent of hyaluronan biosynthetic process.
Identifier: GO:1900127
Synonyms: activation of hyaluronan anabolism; activation of hyaluronan biosynthesis; activation of hyaluronan formation; activation of hyaluronan synthesis; positive regulation of hyaluronan anabolism; positive regulation of hyaluronan biosynthesis
Parent terms: is a positive regulation of macromolecule biosynthetic process; is a positive regulation of carbohydrate metabolic process; is a regulation of hyaluronan biosynthetic process
Regulates: positively regulates hyaluronan biosynthetic process
